GO term: photoreceptor outer segment membrane
Species: Xenopus tropicalis
Database: Gene Ontology annotations
Description: The membrane surrounding the outer segment of a vertebrate photoreceptor.
Identifier: GO:0042622
Parent terms: is a ciliary membrane; part of photoreceptor outer segment
Aspect: cellular component
Evidence codes: IBA biological aspect of ancestor

Genes annotated directly: is active in, IBA (6):
gucy2d pde6b LOC100498474 pde6g pde6a pde6h
